Gene list: Orofaciodigital syndrome type 1 ORPHA:2750
Species: Homo sapiens
Database: Enrichr library Orphanet Augmented 2021
Set type: genes associated with a disease
Resource: http://www.orphadata.org/

Genes (101):
- AKAP9 (A-kinase anchoring protein 9)
- ANKHD1 (ankyrin repeat and KH domain containing 1)
- ANKRD12 (ankyrin repeat domain 12)
- ANKRD36 (ankyrin repeat domain 36)
- ANKRD36B (ankyrin repeat domain 36B)
- ANKRD49 (ankyrin repeat domain 49)
- ARGLU1 (arginine and glutamate rich 1)
- ARID4A (AT-rich interaction domain 4A)
- ARID4B (AT-rich interaction domain 4B)
- ATAD2B (ATPase family AAA domain containing 2B)
- BCLAF3 (BCLAF1 and THRAP3 family member 3)
- CCDC66 (coiled-coil domain containing 66)
- CCNL1 (cyclin L1)
- CCT6A3P (chaperonin containing TCP1 family member 6A3, pseudogene)
- CENPC (centromere protein C)
- CEP350 (centrosomal protein 350)
- CEP95 (centrosomal protein 95)
- CHD2 (chromodomain helicase DNA binding protein 2)
- CLEC2D (C-type lectin domain family 2 member D)
- CLK1 (CDC like kinase 1)
- CLK4 (CDC like kinase 4)
- CNOT2 (CCR4-NOT transcription complex subunit 2)
- CNTRL (centriolin)
- CRBN (cereblon)
- CWF19L2 (CWF19 like cell cycle control factor 2)
- DMTF1 (cyclin D binding myb like transcription factor 1)
- EPC1 (enhancer of polycomb 1)
- FNBP4 (formin binding protein 4)
- GCC2 (GRIP and coiled-coil domain containing 2)
- GGNBP2 (gametogenetin binding protein 2)
- GOLGA2P5 (GOLGA2 pseudogene 5)
- GON4L (gon-4 like)
- GPBP1 (GC-rich promoter binding protein 1)
- GPR18 (G protein-coupled receptor 18)
- HELB (DNA helicase B)
- IKZF3 (IKAROS family zinc finger 3)
- ITSN2 (intersectin 2)
- KDM5A (lysine demethylase 5A)
- KMT2E (lysine methyltransferase 2E (inactive))
- LINS1 (lines homolog 1)
- LRRC37A2 (leucine rich repeat containing 37 member A2)
- LUC7L3 (LUC7 like 3 pre-mRNA splicing factor)
- MBD4 (methyl-CpG binding domain 4, DNA glycosylase)
- MDM4 (MDM4 regulator of p53)
- MPHOSPH8 (M-phase phosphoprotein 8)
- N4BP2L2 (NEDD4 binding protein 2 like 2)
- NAA16 (N-alpha-acetyltransferase 16, NatA auxiliary subunit)
- NEMF (nuclear export mediator factor)
- NIPBL (NIPBL cohesin loading factor)
- NKTR (natural killer cell triggering receptor)
- NOL8 (nucleolar protein 8)
- NPAT (nuclear protein, coactivator of histone transcription)
- NSUN6 (NOP2/Sun RNA methyltransferase 6)
- OFD1 (OFD1 centriole and centriolar satellite protein)
- PAN3 (poly(A) specific ribonuclease subunit PAN3)
- PARP15 (poly(ADP-ribose) polymerase family member 15)
- PCF11 (PCF11 cleavage and polyadenylation factor subunit)
- PDCD4 (programmed cell death 4)
- PHC3 (polyhomeotic homolog 3)
- PHF3 (PHD finger protein 3)
- PHIP (PHIP subunit of CUL4-Ring ligase complex)
- PNISR (PNN interacting serine and arginine rich protein)
- PRP4K (pre-mRNA processing factor kinase PRP4K)
- PRPF38B (pre-mRNA processing factor 38B)
- PTPN2 (protein tyrosine phosphatase non-receptor type 2)
- RABGAP1L (RAB GTPase activating protein 1 like)
- RBBP6 (RB binding protein 6, ubiquitin ligase)
- RBM25 (RNA binding motif protein 25)
- RBM26 (RNA binding motif protein 26)
- RBM39 (RNA binding motif protein 39)
- RBM6 (RNA binding motif protein 6)
- RESF1 (retroelement silencing factor 1)
- RNPC3 (RNA binding region (RNP1, RRM) containing 3)
- RSBN1L (round spermatid basic protein 1 like)
- RSRC2 (arginine and serine rich coiled-coil 2)
- RSRP1 (arginine and serine rich protein 1)
- SCAF11 (SR-related CTD associated factor 11)
- SECISBP2 (SECIS binding protein 2)
- SENP7 (SUMO specific peptidase 7)
- SETX (senataxin)
- SLTM (SAFB like transcription modulator)
- SREK1 (splicing regulatory glutamic acid and lysine rich protein 1)
- SRSF11 (serine and arginine rich splicing factor 11)
- SRSF5 (serine and arginine rich splicing factor 5)
- THOC2 (THO complex subunit 2)
- TRAPPC2 (trafficking protein particle complex subunit 2)
- TRIM52 (tripartite motif containing 52)
- TTC14 (tetratricopeptide repeat domain 14)
- UPF2 (UPF2 regulator of nonsense mediated mRNA decay)
- XRN1 (5'-3' exoribonuclease 1)
- YTHDC1 (YTH N6-methyladenosine RNA binding protein C1)
- ZFC3H1 (zinc finger C3H1-type containing)
- ZMYM5 (zinc finger MYM-type containing 5)
- ZMYM6 (zinc finger MYM-type containing 6)
- ZNF107 (zinc finger protein 107)
- ZNF224 (zinc finger protein 224)
- ZNF292 (zinc finger protein 292)
- ZNF33A (zinc finger protein 33A)
- ZNF431 (zinc finger protein 431)
- ZNF493 (zinc finger protein 493)
- ZRSR2 (zinc finger CCCH-type, RNA binding motif and serine/arginine rich 2)
